# GOBP_POLYOL_CATABOLIC_PROCESS

Organism: Homo sapiens
Source: MSigDB 2026.2.Hs, GO biological process

polyol catabolic process

Members (13):
GK, GK2, GK5, GPD2, MIOX, NTSR1, NUDT10, NUDT11, NUDT3, NUDT4, NUDT4B, SORD, TKFC

Exact source: GO:0046174
